Transcription factor: NPAS1 (neuronal PAS domain protein 1)
Species: Homo sapiens
Database: ChEA3 tissue library, skin
Content: genes co-expressed with the factor in samples of this tissue

Co-expressed genes (300):
CRCT1, C15orf62, HSPB8, PRSS8, SPRR1B, UBALD1, SCNN1B, RP1-20N18.10, CLIC3, KRTAP19-7, SBSN, RNF39, CDC34, SULT2B1, SPRR1A, CPTP, ZNF705G, SPRR2E, LMTK3, LCE3D, SPRR2D, LCE1A, KRT80, H1-10, LRRC20,
SLC44A3-AS1, TMEM86A, EPS8L1, ABHD8, ATP12A, KCNG1, PRB2, PWWP2B, KLK5, PRELID2P1, LCE3E, SPNS2, KLK14, HSPB1, RP11-561N12.5, PRB1, ABCG4, RNF208, ATP6V0C, SLC44A2, KLK12, TGM1, RRAD, KRT16P6, RP11-46B11.2,
HES4, DLGAP4, SLC27A4, IVL, RP1-20N18.4, LCE2D, DAPK3, C6orf15, CYSRT1, UPK3BL1, GPR143YP, FBRS, EHD1, UBAP1, SH3GL1, MRGPRX1, PHETA1, ACP7, SH3BP5L, LCE1D, HOXC13, UBALD2, USP2, LCE3C, MAP2K2,
NLRP10, CLPTM1, CCDC63, NECTIN2, AKT1S1, TRIP10, KLK10, ZNF653, RASD2, PPARD, TMEM278, GSK3A, LCE1F, CRYBG2, LGALS9C, CLTB, ATG2A, MED25, OR10J6P, PLA2G2F, SCAF1, MAB21L4, KPRP, KCTD17, H1-0,
CES2, SLC75A1, DRAP1, SDCBP2, ZNF205, LLGL2, RP11-471N19.1, PPY2P, TSC22D4, CSTB, FTH1P19, MAP1LC3A, OTUD5, NLRX1, FKBP8, KRT17, MARK4, PLEKHF1, ZDHHC18, KRT23, PRRG2, IL38, SHB, IGSF22, MAP7D1,
RP11-1223D19.5, AP2A1, NIBAN2, RNF225, NYAP1, DMKN, ABHD12, SAMD1, ITPKC, STRN4, RP11-1223D19.6, SLC66A2, EVI5L, ZNF736P9Y, UBE2M, PNPLA2, GIPC1, SLC25A23, NXPH4, PIAS4, OR10A3, PPP2R5B, FZR1, CLDN17, EPHB3,
TBKBP1, SP6, ULK1, PINK1, CCDC9, KRT37, TNIP1, FURIN, REXO1, QSOX1, AVPI1, LCE2A, CNFN, RAB35, ZNF777, RBM42, ZNF865, PAF1, TM7SF2, ALOXE3, ATXN7L3, KLK8, ECM1, RP11-805F19.4, HLA-G,
PLCD1, RP5-1187M17.10, LYNX1, KCNS1, BCL2L1, ZNF524, KLC2, TPSP2, PPP6R1, MAFG, PIM1, STX5, PLEKHM2, SERPINB7, SLC22A14, ZNF628, SF3A2, PRKCSH, PIEZO1, USF2, MAPRE3, ADAT3, RNASE7, PHLDB3, ARHGAP23,
SGTA, EPN1, KRT6A, TMEM238L, MAP2K7, ZFAND3, GPSM1, RFNG, CTC-518B2.8, PLA2G4B, SPRR4, NFKBIL1, ACTN4, ILRUN, TCHHL1, CBARP, UBTD1, ZER1, GNB2, ZC3H3, CRTC2, BAG6, LGALS9B, BOK, RANGAP1,
VPS37B, PPP4C, KIF1C, KCTD11, CDC42EP1, CADM4, LYPD5, GET4, DNM2, IL36RN, ATP6AP1, CNOT3, EPS8L2, DUSP8, RP11-96C23.12, PNPLA6, ZNF787, RAB11B, ARHGEF18, SLC20A2, AC234582.1, FBXL19, ERF, KCTD5, KB-1410C5.1,
SIRT6, TEAD3, VWA1, SMPD3, HSF1, RP4-576H24.4, ZNF282, GRB7, CDC37, PLD3, PAK4, GDI1, PHLDA3, TMEM40, TMEM79, SPINT1, DNASE1L2, SBF1, TOLLIP, OGDH, PDLIM4, RAB11FIP5, MROH6, FCHSD1, PRKACA,
SH2B2, RAB1B, HSPB1P1, CDSN, MID1IP1, ACADVL, BCAM, UBE2J2, DDA1, ADAMTSL4, ZBTB45, TMEM259, NR2F6, YKT6, MAPKAPK2, STUB1, AKAP8L, DNAJB2, RAET1L, RHOD, TMBIM1, ABLIM2, LEMD2, VSIG10L, STARD3
